ZBED6 (zinc finger BED-type containing 6)
Homo sapiens, ChEA3 tissue library, all tissues

Content: genes co-expressed with the factor in samples of this tissue

Co-expressed genes (300):
BIRC6 RNF169 MACF1 MED13 SMG1 UBR4 TASOR2 UTRN MED13L PCNX1 NUFIP2 USP24 PLCG2 AFF4 BLTP1 SMG1P1 AHNAK TRIP12 NFAT5 VPS13D ZC3H11A RANBP2 ERBIN HERC1 HECTD1
CEP350 AP000769.1 VPS13C NOTCH2 ARHGEF12 UBR5 WDFY3 DST ATP11B HUWE1 TRIO SLK USP34 LNPEP LRBA NSD1 DMXL1 SMG1P3 RBM15 UHMK1 ARFGEF2 MYCBP2 TRRAP RLIM WDR26
FNDC3B DENND4C SP3 MGA CRYBG3 ERCC6 UGGT1 ECPAS ASCC3 KIF13A ATM CLTC TAOK1 ITPR2 ZNF460 AHCTF1 USP53 ELK4 DYNC1H1 PRKDC CPD ICE1 RELL1 SPTBN1 ASXL2
RALGAPB PANK3 KMT2C TPR TEAD1 BLTP2 SP1 HELZ WNK1 NR3C1 INVS EIF4B DIP2B HIPK3 MTRNR2L6 MTRNR2L8 HAPSTR1 TMEM14EP SLC38A2 TRAPPC10 LPP AKAP13 VPS13B NF1 FRYL
CHD2 ANKRD17 PTPN14 BPNT2 RIC1 NIN PPP1R15B KAT6A NUP98 INSYN2B CHD6 STRN NRSN1 SETD7 SMCHD1 MBNL1 FAT1 PDE4D USP32 ESYT2 AFF1 MTRNR2L1 WAPL TMPPE TNPO1
SPG11 ANO6 GOLGB1 IQGAP1 HIVEP1 NR2C2 JMJD1C VPS13A OPA1 SACS TMOD3 RREB1 PTAR1 TAF1 DICER1 AC069063.2 UBE3C PDS5A ZNF354B NOTCH2NLA BACH1 KTN1 FLNB EPG5 DOCK5
ATG2B NIPBL TCF20 RICTOR PTPN11 CLIP1 DDX17 AHR DDX6 DNHD1 IL6ST CDK12 ATR XRN1 DDI2 YOD1 CNOT1 RBM39 ATL3 RIF1 TRIM33 NR1D2 OSBPL8 VWA8 OTULIN
CFLAR ATP13A3 ZNF507 MAP3K1 CANX RNF213 ARHGAP35 MYOF RC3H2 MARCKSL1P1 NBPF10 MCM3AP REV3L KIF5B ZBTB37 MIB1 SACK1A IGF2R HNRNPU ZNF407 ZNF24 BLOC1S6 NEK7 ATXN7 WASH5P
PIK3C2A MDN1 AP1G1 SLC35F5 HNRNPA3P9 IFNK WDR74 SCAF8 MAP3K2 SETD2 HDLBP ABL2 BIVM-ERCC5 IPO7 PIKFYVE MKLN1 KDM5A TAF1D SOS2 ROCK2 TANC2 PURB ALMS1 ARFGEF1 WASHC4
ANKRD28 STAG1 AMOTL1 LPGAT1 EP300 TIGD1 PLLP ACACA LYST LAMC1 GAPVD1 PPEF2 URB1 TLN1 DNAJC13 LMO7 VCPIP1 EIF2AK3 SYNE2 RP11-225N10.3 USP25 SLC5A3 HECTD4 SMCR8 ZBTB38
KMT2A CHD1 TET2 BTAF1 BDP1 ZFYVE26 PCM1 HIPK1 SETDB1 SFT2D2 UBR3 TM9SF3 BMPR2 TAF5L RP11-438J1.1 USF3 DYRK1A HEATR1 SNX13 ZNF805 SLMAP KLHL11 FAM13B DNM1P47 CEP192
PIK3CA ZFP91 GOLGA4 TCP11L2 TLR1 DENND4A PTBP3 SLC30A1 HTT B4GALNT2 DPRXP1 CHML CYLD EFR3A ZNF451 KIAA1328 DDX3X DOCK11 TBX3 HCFC2 TASOR DNAJC10 NUP205 SEC24D AL109923.1
